Relations of Homo sapiens NEPNP in curated interaction databases, through Pathway Commons

NEPNP interacts with H3C1 (BioGRID) [PMID 26527279]; H3C10 (BioGRID) [PMID 26527279]; H3C11 (BioGRID) [PMID 26527279]; H3C12 (BioGRID) [PMID 26527279]; H3C2 (BioGRID) [PMID 26527279]; H3C3 (BioGRID) [PMID 26527279]; H3C4 (BioGRID) [PMID 26527279]; H3C6 (BioGRID) [PMID 26527279]; H3C7 (BioGRID) [PMID 26527279]; H3C8 (BioGRID) [PMID 26527279].